Gene set: macromolecule catabolic process
Species: Homo sapiens
Database: Harmonizome dataset GO Biological Process Annotations 2025
Description: The chemical reactions and pathways resulting in the breakdown of a macromolecule, any molecule of high relative molecular mass, the structure of which essentially comprises the multiple repetition of units derived, actually or conceptually, from molecules of low relative molecular mass. (Gene Ontology, GO_0009057)
Link: http://amigo.geneontology.org/amigo/term/GO:0009057
Set type: biological process
Association: gene-biological process associations from curated gene annotations
Measurement: association by literature curation

Genes (47):
- UCHL1 (ubiquitin C-terminal hydrolase L1)
- CASP7 (caspase 7)
- PRSS16 (serine protease 16)
- LRSAM1 (leucine rich repeat and sterile alpha motif containing 1)
- CASP3 (caspase 3)
- CLN5 (CLN5 lysosomal BMP synthase)
- UVRAG (UV radiation resistance associated)
- MVB12A (multivesicular body subunit 12A)
- LGMN (legumain)
- SQSTM1 (sequestosome 1)
- SLC6A7 (solute carrier family 6 member 7)
- CLN6 (CLN6 transmembrane ER protein)
- RNF5 (ring finger protein 5)
- NEDD4L (NEDD4 like E3 ubiquitin protein ligase)
- CHEK2 (checkpoint kinase 2)
- ELANE (elastase, neutrophil expressed)
- DENND3 (DENN domain containing 3)
- RAB12 (RAB12, member RAS oncogene family)
- SNX25 (sorting nexin 25)
- TRIM24 (tripartite motif containing 24)
- HTRA2 (HtrA serine peptidase 2)
- CTRL (chymotrypsin like)
- MMP14 (matrix metallopeptidase 14)
- SH3GLB1 (SH3 domain containing GRB2 like, endophilin B1)
- AFG3L2 (AFG3 like matrix AAA peptidase subunit 2)
- CAPN3 (calpain 3)
- LONP1 (lon peptidase 1, mitochondrial)
- LAMP2 (lysosome associated membrane protein 2)
- RIPK1 (receptor interacting serine/threonine kinase 1)
- MAGEA2 (MAGE family member A2)
- DAB2IP (DAB2 interacting protein)
- CLN8 (CLN8 transmembrane ER and ERGIC protein)
- NEDD4 (NEDD4 E3 ubiquitin protein ligase)
- TGFB1 (transforming growth factor beta 1)
- BECN1 (beclin 1)
- ACD (ACD shelterin complex subunit and telomerase recruitment factor)
- SIAH1 (siah E3 ubiquitin protein ligase 1)
- UCHL3 (ubiquitin C-terminal hydrolase L3)
- MAGEC2 (MAGE family member C2)
- KIF16B (kinesin family member 16B)
- PPT1 (palmitoyl-protein thioesterase 1)
- UBE2Z (ubiquitin conjugating enzyme E2 Z)
- SMURF1 (SMAD specific E3 ubiquitin protein ligase 1)
- IDE (insulin degrading enzyme)
- PIK3R4 (phosphoinositide-3-kinase regulatory subunit 4)
- AOAH (acyloxyacyl hydrolase)
- UTP25 (UTP25 small subunit processome component)
